Organism: Xenopus laevis
Source: Gene Ontology annotations
Aspect: molecular function
Evidence codes: IEA electronic annotation

Genes annotated directly (1):
- adsl.L (adenylosuccinate lyase L homeolog): enables, IEA

GO term: N6-(1,2-dicarboxyethyl)AMP AMP-lyase (fumarate-forming) activity
Catalysis of the reaction: N6-(1,2-dicarboxyethyl)AMP = fumarate + AMP.
Identifier: GO:0004018
Parent terms: is a amidine-lyase activity
